Bacterial Eye Infections
Rattus norvegicus, Rat Genome Database disease ontology annotations

Infections in the inner or external eye caused by microorganisms belonging to several families of bacteria. Some of the more common genera found are Haemophilus, Neisseria, Staphylococcus, Streptococcus, and Chlamydia.

Identifier: DOID:9005473
Synonyms: Bacterial Eye Infection; Bacterial Ocular Infection; Bacterial Ocular Infections
Parent terms: is a bacterial infectious disease; is a Eye Infections
Child terms with annotated genes: ocular tuberculosis (1); Bacterial Keratitis (15); bacterial conjunctivitis (6); hordeolum (1)
Evidence codes: ISO sequence orthology

Genes annotated directly (1):
- Tlr2 (toll-like receptor 2): ISO from CTD PMID:23661603

Further genes annotated to more specific terms (20):
Adnp Cebpb Col1a1 Icam1 Il10 Il17a Il18 Il1b Il1r1 Il1rn Il6 Ly96 Mmp9 Muc1 Myd88 RT1-CE13 Tlr4 Tlr5 Tnf Tslp
